Bcl2l2
Mus musculus, miEAA, miRTarBase mature

microRNAs (5):
mmu-miR-15b-5p, mmu-miR-16-5p, mmu-miR-195a-5p, mmu-miR-3971, mmu-miR-497a-5p
